Structure: tritocerebral neuroblast
Species: Drosophila melanogaster
Database: Alliance of Genome Resources curated wild-type expression
Description: A neuroblast located in the tritocerebrum. Most, if not all, of these have serial homology to neuroblasts found in the thoracic neuromeres (Urbach et al., 2016). There are 13 of these, of which four produce a secondary lineage (Kuert et al., 2012; Urbach et al., 2016).
Identifier: FBbt:00001363
Parent terms: is a procephalic neuroblast; part of tritocerebrum
Child terms with annotated genes: ventral tritocerebral neuroblast (1)

Genes expressed here (25):
- lbe (ladybird early): (embryonic stage 9, immunohistochemistry) PMID:12835380; (embryonic stage 11, immunohistochemistry) PMID:12835380; 1 more
- Dr (Drop): (embryonic stage 9, immunohistochemistry) PMID:12835380; (embryonic stage 10, immunohistochemistry) PMID:12835380; 1 more
- dac (dachshund): (embryonic stage 11, immunohistochemistry) PMID:12835380; (embryonic stage 10, immunohistochemistry) PMID:12835380; 1 more
- wg (wingless): (embryonic stage 10, immunohistochemistry) PMID:12835380; (embryonic stage 9, immunohistochemistry) PMID:12835380; 1 more
- lab (labial): (embryonic stage 10, immunohistochemistry) PMID:12835380; (embryonic stage 9, immunohistochemistry) PMID:12835380; 1 more
- gcm (glial cells missing): (embryonic stage 11, RNA in situ) PMID:12835380; (embryonic stage 9, RNA in situ) PMID:12835380; 1 more
- ind (intermediate neuroblasts defective): (embryonic stage 9, RNA in situ) PMID:12835380; (embryonic stage 11, RNA in situ) PMID:12835380; 1 more
- repo (reversed polarity): (embryonic stage 10, immunohistochemistry) PMID:12835380; (embryonic stage 11, immunohistochemistry) PMID:12835380; 1 more
- gsb (gooseberry): (embryonic stage 9, immunohistochemistry) PMID:12835380; (embryonic stage 10, immunohistochemistry) PMID:12835380; 2 more
- mirr (mirror): (embryonic stage 9, in situ reporter) PMID:12835380; (embryonic stage 9, in situ reporter) PMID:11880345; 4 more
- ems (empty spiracles): (embryonic stage 11, immunohistochemistry) PMID:12835380; (embryonic stage 10, immunohistochemistry) PMID:12835380; 1 more
- oc (ocelliless): (embryonic stage 10, immunohistochemistry) PMID:12835380; (embryonic stage 11, immunohistochemistry) PMID:12835380; 1 more
- hkb (huckebein): (embryonic stage 11, RNA in situ) PMID:12835380; (embryonic stage 10, RNA in situ) PMID:12835380; 4 more
- l(1)sc (lethal of scute): (embryonic stage 10, immunohistochemistry) PMID:12835380; (embryonic stage 9, immunohistochemistry) PMID:12835380; 1 more
- hh (hedgehog): (embryonic stage 10, in situ reporter) PMID:12835380; (embryonic stage 9, in situ reporter) PMID:12835380; 1 more
- hb (hunchback): (embryonic stage 11, immunohistochemistry) PMID:12835380; (embryonic stage 10, immunohistochemistry) PMID:12835380; 1 more
- en (engrailed): (embryonic stage 10, in situ reporter) PMID:12835380; (embryonic stage 9, in situ reporter) PMID:12835380; 1 more
- ey (eyeless): (embryonic stage 10, RNA in situ) PMID:12835380; (embryonic stage 11, immunohistochemistry) PMID:12835380; 4 more
- slp1 (sloppy paired 1): (embryonic stage 11, immunohistochemistry) PMID:12835380; (embryonic stage 9, immunohistochemistry) PMID:12835380; 1 more
- cas (castor): (embryonic stage 11, in situ reporter) PMID:12835380; (embryonic stage 10, in situ reporter) PMID:12835380; 4 more
- klu (klumpfuss): (embryonic stage 9, immunohistochemistry) PMID:12835380; (embryonic stage 11, immunohistochemistry) PMID:12835380; 4 more
- vnd (ventral nervous system defective): (embryonic stage 10, immunohistochemistry) PMID:12835380; (embryonic stage 9, immunohistochemistry) PMID:12835380; 1 more
- svp (seven up): (embryonic stage 10, in situ reporter) PMID:12835380; (embryonic stage 10, in situ reporter) PMID:7884047; 4 more
- Fas2 (Fasciclin 2): (embryonic stage 9, immunohistochemistry) PMID:12835380; (embryonic stage 10, immunohistochemistry) PMID:12835380; 1 more
- nub (nubbin): (embryonic stage 9, immunohistochemistry) PMID:12835380; (embryonic stage 10, immunohistochemistry) PMID:12835380; 1 more

Further genes annotated to more specific terms (1):
Kr
